multidrug resistance-associated protein mediated transport pathway
Rattus norvegicus, Rat Genome Database Pathway Ontology annotations

Identifier: PW:0000381
Parent terms: is a transport pathway for the elimination of drugs, endogenous or exogenous compounds and metabolites
Evidence codes: IDA direct assay; ISO sequence orthology; ISS sequence or structural similarity; TAS traceable author statement

Genes annotated directly (8):
- Abcc6 (ATP binding cassette subfamily C member 6): ISS PMID:12433976
- Abcc3 (ATP binding cassette subfamily C member 3): ISS PMID:12433976
- Abcc10 (ATP binding cassette subfamily C member 10): ISO PMID:12433976
- Abcc1 (ATP binding cassette subfamily C member 1): ISS PMID:12433976
- Abcc5 (ATP binding cassette subfamily C member 5): IDA PMID:10893247
- Abcc4 (ATP binding cassette subfamily C member 4): ISS PMID:12433976
- Abcc12 (ATP binding cassette subfamily C member 12): ISS PMID:12801629
- Abcc2 (ATP binding cassette subfamily C member 2): TAS PMID:11557524
